Organism: Homo sapiens
Source: Probes & Drugs

Targets (6):
- CG-1B: biochemical pActivity 5.58
- LGALS7 (galectin 7): biochemical pActivity 4.03
- LGALS3 (galectin 3): biochemical pActivity 4.96
- LGALS8 (galectin 8): biochemical pActivity 4.06
- LGALS9 (galectin 9): biochemical pActivity 4.74
- LGALS1 (galectin 1): biochemical pActivity 7.17

Compound: GB1908
